Organism: Homo sapiens
Source: Orphanet rare diseases and associated genes

Associated genes (1):
- TONSL (tonsoku like, DNA repair protein): disease-causing germline mutation(s) (loss of function), PMID:30773278 PMID:30773277

Disease: SPONASTRIME dysplasia
A rare, genetic, spondyloepimetaphyseal dysplasia disease characterized by short-limbed short stature (more pronounced in lower limbs) associated with characterisitic facial dysmorphism (i.e. relative macrocephaly, frontal bossing, midface hypoplasia, depressed nasal root, small upturned nose, prognathism) and abnormal radiological findings, which include abnormal vertebral bodies (particularly in the lumbar region), striated metaphyses, generalized mild osteoporosis, and delayed ossification of the carpal bones. Progressive coxa vara, short dental roots, hypogammaglobulinemia and cataracts may be occasionally associated.
Identifier: ORPHA:93357
Parent terms: is a Spondyloepiphyseal dysplasia and spondyloepimetaphyseal dysplasia
